Pms2
Mus musculus, miEAA, miRTarBase mature

microRNAs (2):
mmu-miR-3064-3p, mmu-miR-129-5p
